PCDH9
Homo sapiens, Harmonizome dataset Pathway Commons Protein-Protein Interactions

protocadherin 9. This gene encodes a member of the protocadherin family, and cadherin superfamily, of transmembrane proteins containing cadherin domains. These proteins mediate cell adhesion in neural tissues in the presence of calcium. The encoded protein may be involved in signaling at neuronal synaptic junctions. Sharing a characteristic with other protocadherin genes, this gene has a notably large exon that encodes multiple cadherin domains and a transmembrane region. Alternatively spliced transcript variants encoding distinct isoforms have been found for this gene. [provided by RefSeq, Nov 2012] (NCBI Entrez Gene Database, 5101)

Link: http://www.ncbi.nlm.nih.gov/gene/5101
Set type: interacting protein
Association: protein-protein associations from low-throughput or high-throughput protein-protein interaction data
Measurement: association by data aggregation

Genes (78):
- EIF2AK3 (eukaryotic translation initiation factor 2 alpha kinase 3)
- SPTLC2 (serine palmitoyltransferase long chain base subunit 2)
- HNF1A (HNF1 homeobox A)
- LSM1 (LSM1 homolog, mRNA degradation associated)
- TRIB3 (tribbles pseudokinase 3)
- NRF1 (nuclear respiratory factor 1)
- PARP12 (poly(ADP-ribose) polymerase family member 12)
- HSF4 (heat shock transcription factor 4)
- MTMR6 (myotubularin related protein 6)
- ZMYND8 (zinc finger MYND-type containing 8)
- PTPN1 (protein tyrosine phosphatase non-receptor type 1)
- NCOR2 (nuclear receptor corepressor 2)
- FER (FER tyrosine kinase)
- NKRF (NFKB repressing factor)
- SIN3A (SIN3 transcription regulator family member A)
- SAE1 (SUMO1 activating enzyme subunit 1)
- POU2F3 (POU class 2 homeobox 3)
- SPEN (spen family transcriptional repressor)
- EGFR (epidermal growth factor receptor)
- DROSHA (drosha ribonuclease III)
- WDR35 (WD repeat domain 35)
- TRAF3IP3 (TRAF3 interacting protein 3)
- PANX3 (pannexin 3)
- EIF4ENIF1 (eukaryotic translation initiation factor 4E nuclear import factor 1)
- MAPK8IP3 (mitogen-activated protein kinase 8 interacting protein 3)
- BCL6 (BCL6 transcription repressor)
- ERBB4 (erb-b2 receptor tyrosine kinase 4)
- CTNND2 (catenin delta 2)
- HELZ2 (helicase with zinc finger 2)
- ATF7 (activating transcription factor 7)
- CACNA1A (calcium voltage-gated channel subunit alpha1 A)
- YY1 (YY1 transcription factor)
- DDX6 (DEAD-box helicase 6)
- EHMT1 (euchromatic histone lysine methyltransferase 1)
- IDI2 (isopentenyl-diphosphate delta isomerase 2)
- UTP6 (UTP6 small subunit processome component)
- TNFRSF8 (TNF receptor superfamily member 8)
- OLA1 (Obg like ATPase 1)
- PLPP3 (phospholipid phosphatase 3)
- KMT2B (lysine methyltransferase 2B)
- ARNT2 (aryl hydrocarbon receptor nuclear translocator 2)
- ERCC5 (ERCC excision repair 5, endonuclease)
- OSBPL1A (oxysterol binding protein like 1A)
- DNAH9 (dynein axonemal heavy chain 9)
- ELF1 (E74 like ETS transcription factor 1)
- SRC (SRC proto-oncogene, non-receptor tyrosine kinase)
- EBF1 (EBF transcription factor 1)
- ELAVL1 (ELAV like RNA binding protein 1)
- SMO (smoothened, frizzled class receptor)
- TBL1XR1 (TBL1X/Y related 1)
- SENP7 (SUMO specific peptidase 7)
- BCL11A (BCL11 transcription factor A)
- PPARGC1A (PPARG coactivator 1 alpha)
- ARID1A (AT-rich interaction domain 1A)
- ARHGAP35 (Rho GTPase activating protein 35)
- EPHB6 (EPH receptor B6)
- CSNK2A2 (casein kinase 2 alpha 2)
- CSMD1 (CUB and Sushi multiple domains 1)
- CSNK2A1 (casein kinase 2 alpha 1)
- HDAC9 (histone deacetylase 9)
- WNT16 (Wnt family member 16)
- MEOX2 (mesenchyme homeobox 2)
- LPAR4 (lysophosphatidic acid receptor 4)
- CTNND1 (catenin delta 1)
- LPAR2 (lysophosphatidic acid receptor 2)
- FYN (FYN proto-oncogene, Src family tyrosine kinase)
- ERBB3 (erb-b2 receptor tyrosine kinase 3)
- KDM2A (lysine demethylase 2A)
- HDAC4 (histone deacetylase 4)
- E2F3 (E2F transcription factor 3)
- RYK (receptor like tyrosine kinase)
- ERBB2 (erb-b2 receptor tyrosine kinase 2)
- WNK4 (WNK lysine deficient protein kinase 4)
- CSNK2B (casein kinase 2 beta)
- KIF13B (kinesin family member 13B)
- MED23 (mediator complex subunit 23)
- HDAC5 (histone deacetylase 5)
- ZNF443 (zinc finger protein 443)
